post-transcriptional tethering of RNA polymerase II gene DNA at nuclear periphery
Mus musculus, Gene Ontology annotations

The chromosome organization process in which the DNA sequence containing a gene transcribed by RNA polymerase II is maintained in a specific location at the nuclear periphery even after transcription has been repressed.

Identifier: GO:0000973
Synonyms: posttranscriptional tethering of RNA polymerase II gene DNA at nuclear periphery
Parent terms: is a transcription-dependent tethering of RNA polymerase II gene DNA at nuclear periphery
Aspect: biological process
Evidence codes: IBA biological aspect of ancestor

Genes annotated directly: involved in, IBA (4):
Nup107, Pcid2, Nup98, Nup160
